# TBR1 (T-box brain transcription factor 1)

Organism: Homo sapiens
Source: ChEA3 tissue library, ovary
Content: genes co-expressed with the factor in samples of this tissue

Co-expressed genes (300):
TRIM22, AC091493.1, SHISA9, MARCKSL1P2, SPP2, GRAMD4P3, GPM6A, B3GAT2, CFAP54, RPS3AP46, NADK2, RP11-47I22.4, DRC11, PARP15, ORC4, SLC25A48, SULT1B1, TMEM212, AP002962.1, FSD2, NEDD4, XKR9, KCNJ3, TCTN1, KCNJ6,
C3orf62, FTO, KDM3A, TAS2R19, CHMP3, MLLT3, KLLN, LDHAL6CP, KCNJ2, CNOT2, POU5F2, NF1P12, SLC16A6P1, HEPACAM, CCDC13, RSKR, RP11-749H20.3, CCDC30, APOBEC3C, WDPCP, BCORP1, AC000367.1, LRRC69, JADE2, TBC1D32,
GEMIN6, PNN, LLNLF-187D8.1, HTATSF1P1, AL023806.1, SLC38A6, HTN1, ERMN, TAS2R31, ZNF302, PPIEL, RP1-296G17.3, GBP1P1, LPAR4, NCALD, ABHD18, MTA3, GTF2IRD1P1, NPFFR1, CSNK2A3, CROCCP3, ZSCAN5A, PPM1N, LSMEM1, CCDC144BP,
ANKRD62P1, RP1-190J20.2, ADAM32, PAQR7, RP11-628J14.1, IKZF3, MYADML, RHOXF2B, MPHOSPH9, RP11-15G8.1, TBC1D8B, RP11-9D8.1, INO80C, ZNF782, TMEM45A, DCAF13P3, CDCA3, TAS2R39, GDPGP1, RPS20P4, PLAA, GABRA3, ZNF347, RP11-58A17.2, NME7,
N4BP2, CHST5, CSNK1A1, ZNF141, OLA1P2, ZNF44, ARL11, ZNF670-ZNF695, FAM161A, CELF4, ANGEL2, RPP14, GCM1, CD300E, BTBD7P1, AC126544.4, KPNA5, TTC1, MORC4, BCL6, OPRD1, RP11-252O18.3, MPHOSPH8, RHOXF2, RP6-22P16.1,
PTCH2, RP5-1132H15.3, MTCO1P1, ZFP37, BCLAF3, KIF5B, TERF1P1, TMCO5B, SEL1L2, AC138517.6, TTLL5, YBX1P1, SRD5A1, SLC9A7, CFLAR, DR1, TYRO3, RP11-382H24.2, NAP1L2, RP11-38O23.4, RP11-617J18.1, NANOG, SLC18A1, RASGRP3, SERINC4,
RP11-346I3.2, ZNF470, PSG2, TMEM182, GSG1, LRIG2, RP11-446E9.1, NEUROD1, ZNF554, CDC73, PTPN18, PRRG3, LRRC19, ZNF285, ST8SIA1, GMEB1, CYSLTR1, LRRC37B, CKAP2L, FAM133CP, LST1, OR4A14P, SCGB3A2, RP11-365D23.4, ZNF766,
COL28A1, ZFP30, FLI1, PLEKHA3, DCLRE1C, ADAP1, FNIP2, FER1L5, CTD-2521M24.4, RPSAP48, RPL31P7, CA6, RPL31P58, DMXL2, REDIC1, RP11-102M11.1, PFN1P2, ONECUT3, MTND4P13, RP5-928E24.4, AC023283.1, CASP8AP2, ODF2L, CHCHD3, CCT3,
ATAD3C, TAS2R30, HMGB1P8, RPS3AP33, ZC3H13, GPR171, NPHP3, ZNF233, AC139103.1, RP11-1217F2.9, HSPA8P11, EYS, AC064850.4, AC006328.1, AC012005.2, RPS11P6, MTND2P40, PABIR3, RP11-204E4.4, OR10J8P, SLITRK5, AC110926.4, FARSBP1, RPL7P41, CTAGE11P,
HSP90AA2P, HORMAD1, RP11-257I8.1, SWAP70, FAM241A, ZNF726, RAB39A, ZNF66, RP11-489M13.1, RPL21P129, COX6CP8, MTCO3P17, ZNF662, MTND1P34, ZNF891, BNIP3P29, PCDHB1, HAS2, RP11-744D14.1, CTA-415G2.2, ETV3L, RP11-673D15.8, SUMO2P1, ZNF429, RP11-332O19.2,
SBK1, ANP32BP2, KRABD2, RP11-362F19.2, RPS6P25, CTD-2540L5.9, RP11-354K4.1, CFAP251, AL121657.4, AC108925.1, GPX1P2, PDIA3P1, KRTAP4-1, POLR3C, RP11-2G17.1, HNRNPA1P36, NPM1P28, PPATP1, C4orf36, THAP12P2, ZC3H11D, RPL5P18, PTDSS1, ZNF736P8Y, RP11-616M17.1,
PCDHGA12, RP4-701O16.5, SUCLG2P2, VWA5B1, CCDC102B, RP11-927P21.5, RPL12P15, NOVA1, RP11-42O15.2, FITM2, HIGD1C, CYP3A43, SETP11, RP11-310H4.6, PLA2G4D, THAP9, ACBD7, HNRNPA1P73, ZNF507, RP11-5A11.2, CEP83, ENDOU, PHACTR3, CTD-2311M21.2, AC073065.3
